Msx1 (msh homeobox 1)
Mus musculus, TFLink, small- and large-scale evidence

Targets (434):
Otud4, Lpcat3, Nabp2, Jarid2, Itgb5, Bmf, Ccny, Ctif, Pdcl3, Tgfbr2, H3c2, Osbpl3, Macf1, Dstn, Rcan1, Pcdhgc3, Slc19a2, Denr, Depp1, Rassf5, Rictor, Josd1, Ogn, Mad1l1, Rab40c,
Serpinb8, Srf, Hbp1, Gatad2a, Tmcc3, Timp3, Akap13, Tnfsf8, Slco2b1, Svbp, Frat2, Gm42791, Tlr4, Tsen34, Svil, Rmp64, Sec61bl, Scx, Usp6nl, Bahcc1, Klf3, Wdr62, St3gal2, Lrig1, Map3k8,
Tomm7, Chrna1, Tnni1, Rnf170, Atoh1, Card10, Syncrip, Serpinb6b, Tg, Ccser2, Ascl5, Lrp11, Dclk1, Nelfa, Cald1, Gabarapl2, Srebf2, Lrrc15, Radil, Stam, Hoxa10, Fam43a, Rhoq, Camsap2, Hmgxb4,
Abca8b, Me2, Tcerg1, Rad54l, Wls, Arid4a, Kalrn, Lipt1, Tnfaip3, Sumf1, Pdhb, Serpine1, Slc7a2, Shh, Adamtsl1, Zmynd8, Ncam1, Nrep, Podnl1, Foxred2, Upk3bl, Tulp4, Vgll4, Scn5a, Ampd3,
Kctd7, Gpnmb, Mmp24, Krtap1-5, Tm4sf1, Grk6, Sh3d19, Ets1, Amz2, Adprm, Hoxc6, Zfhx4, Pcolce2, Cga, Coq3, Tcf4, Echdc3, Pakap, Cat, Nudt18, Stra8, Thnsl1, Acta2, Hacd4, Sertad2,
Mllt10, Arhgap22, Slc26a2, Ptp4a1, Mylk3, Gpr39, Rin2, Fosl2, Snd1, Tspyl2, Mtmr12, Ppm1b, Ltbp1, Slc16a9, Dusp6, Slc39a13, Bmp4, Sgpp1, Gm26920, Disp1, Irx5, Rhobtb1, Mycbp2, Pomgnt1, Gsto1,
Gcat, Slc41a1, Lgals2, Mboat7, Usp18, Nrarp, Fbp2, Fbxl4, Slc16a14, Zfp62, Them4, Lrrk1, Gtpbp1, Fam53b, Cit, Col5a2, Atad2, Mturn, Birc2, Galr3, Eci1, Fryl, Rap2a, Fam180a, Amd1,
Rab27b, Plpp3, Lamc1, Cfl1, Ppp2r5a, Mindy2, Ddx39a, Trim16, Il4ra, Atg7, Llph, Riok3, Fas, Dtymk, Tex2, Tgm2, Slco1a5, Col18a1, Zhx2, Camk2a, Sbds, Pmp22, Scaf11, Csde1, Susd1,
Mrnip, Arb2a, Rad21, Gnas, Stk40, Ankrd1, Ptch1, Pdk1, Mcc, Washc1, Aldh3a1, Adamts5, Tspan14, Lnpep, Arhgap24, Nf2, Coq10b, Gas7, Frmd4a, Nup50, Zfp367, Fgf3, Maf, Fam111a, Plb1,
Emp1, Ark2c, Stag1, Arl6ip5, St6gal1, Synj2, Arhgap18, Fxr2, Hdgfl2, Sema3d, Spin4, Pkig, Adamtsl4, Nckap5, Dusp23, B4galt5, Zc2hc1c, Asxl2, Il1r1, Tbce, Orm3, Fam107b, Rasgrp3, Zfp91, Stmnd1,
Tcte2, Pdk4, Aebp2, Foxp1, Cstf2t, Prelp, Mrpl1, Sorbs2, Ppp1r9b, Dab2, Ppm1k, Usp1, Orm1, Ddx10, Prkg2, Stom, Nktr, Rnf13, Dhrs3, Tle4, Nenf, Sco1, Abtb3, Fbxw7, Pax3,
Orm2, Arhgap21, Cd276, Banp, Glt8d2, Chid1, Nmnat2, Slc10a6, Azin1, S100a4, Krt80, Hoxa11, Lrrc61, Enkur, Dclre1a, Zfp566, Tubb2b, Copg1, Heatr5b, Blcap, Rnf149, Pi4k2a, Sec11c, Capn2, Bnc2,
Atosa, Ywhaz, Cacul1, Tmem218, Cks2, Setd1b, Rab5a, Gga1, Pla1a, Angpt1, Slc22a4, Kcnn4, Gstm7, Caprin1, Hsd11b1, Osbpl8, Styk1, S100a6, Ascc3, Kcnab1, Actn4, Hoxa9, Polg, Ptprf, Id3,
Rorc, Incenp, Alpl, Rbfox2, Mapkapk2, Tmem167b, Lrp4, Hspa8, Gtpbp2, Rnft1, Abhd11, Lect2, Myh9, Smad3, Hrh1, Schip1, Plppr2, Acbd5, Tagln, Rapgef2, Gm10549, E2f8, Wdr44, Panx3, Acot1,
Nfkbia, Il33, Tnfrsf14, Nedd4, Sh3bp4, Arid1a, Ogdh, Plekhf1, Maff, Aldh3a2, Tns1, Mri1, Phldb2, Rgs12, Dynlt1, Igfbp6, Zbtb7c, Atf1, Vwf, Rarg, Impa1, Tsku, Rapgef3, Scd1, Naxd,
Slc25a45, Tnpo1, Myc, Nfix, Pkm, Rnf41, Aldh3b3, Pank1, Atp5mg, Kctd10, Bnip3l, Hspb1, Tbc1d13, Map3k7cl, Arhgap12, Cp, Thtpa, Blvra, Rnf11, Lifr, Yipf5, Litaf, Rab11fip5, Thbd, Zc3hav1,
Vps11, Lrrc8d, Tbx3, Gm14137, Zfp827, Ablim1, Fermt2, Gfra1, Galntl5, Rnf135, Popdc2, Sulf1, Pgls, Runx2, Tyw1, Tmem259, Ankrd10, Lpar2, Pdia4, Zfp207, Upp1, Calu, Spata13, Gpx1, Pate1,
Mrps12, Arhgap28, Myocd, Mgat1, Pdss1, Cdk15, Mat2b, Ehbp1, Slc37a3
